Organism: Homo sapiens
Source: DisGeNET, all sources
Class: Finding

Score 0.1 to 0.3 (13):
- ATXN3 (ataxin 3)
- MRE11 (MRE11 double strand break repair nuclease)
- ATXN1 (ataxin 1)
- ATXN2 (ataxin 2)
- CASK (calcium/calmodulin dependent serine protein kinase)
- POMT1 (protein O-mannosyltransferase 1)
- GMPPB (GDP-mannose pyrophosphorylase B)
- POMT2 (protein O-mannosyltransferase 2)
- POMGNT1 (protein O-linked mannose N-acetylglucosaminyltransferase 1 (beta 1,2-))
- ARID1B (AT-rich interaction domain 1B)
- FKRP (fukutin related protein)
- POMK (protein O-mannose kinase)
- LAMA1 (laminin subunit alpha 1)

Disease: Dilated fourth ventricle
UMLS: C1847117
